Organism: Homo sapiens
Source: Enrichr library Virus-Host PPI P-HIPSTer 2020
Set type: human proteins that interact, or are predicted to interact, with a virus or viral protein
Resource: http://phipster.org/

Genes (13):
STAT3, YWHAB, YWHAE, STAT1, YWHAZ, YWHAQ, SRC, YWHAG, MDM2, YWHAH, BRCA1, SFN, GRB2

Set: Cercopithecine betaherpesvirus 5 membrane protein US27E (gene: US27E)
